Organism: Rattus norvegicus
Source: Gene Ontology annotations
Aspect: biological process
Evidence codes: IMP mutant phenotype

Genes annotated directly (2):
- Ptgs2 (prostaglandin-endoperoxide synthase 2): involved in, IMP PMID:9630216
- Serpinb7 (serpin family B member 7): involved in, IMP PMID:21945418

GO term: positive regulation of platelet-derived growth factor production
Any process that increases the rate, frequency, or extent of the appearance of any platelet-derived growth factor due to biosynthesis or secretion following a cellular stimulus, resulting in an increase in its intracellular or extracellular levels.
Identifier: GO:0090362
Parent terms: is a positive regulation of cytokine production; is a regulation of platelet-derived growth factor production
Regulates: positively regulates platelet-derived growth factor production
